# monoatomic ion antiporter activity involved in regulation of postsynaptic membrane potential (GO:0099580)

Organism: Mus musculus
Source: miEAA, GO Annotations indirect mature

microRNAs (32):
- mmu-miR-1192
- mmu-miR-188-5p
- mmu-miR-1942
- mmu-miR-2136
- mmu-miR-218-5p
- mmu-miR-297b-3p
- mmu-miR-3065-5p
- mmu-miR-3071-5p
- mmu-miR-3078-5p
- mmu-miR-3097-5p
- mmu-miR-344d-3p
- mmu-miR-344e-3p
- mmu-miR-410-3p
- mmu-miR-466a-3p
- mmu-miR-466d-3p
- mmu-miR-466d-5p
- mmu-miR-466e-3p
- mmu-miR-466i-5p
- mmu-miR-466k
- mmu-miR-466l-5p
- mmu-miR-466n-3p
- mmu-miR-467g
- mmu-miR-495-3p
- mmu-miR-5104
- mmu-miR-669a-5p
- mmu-miR-669f-3p
- mmu-miR-669f-5p
- mmu-miR-669l-5p
- mmu-miR-669m-3p
- mmu-miR-669p-5p
- mmu-miR-742-3p
- mmu-miR-764-5p
